Organism: Rattus norvegicus
Source: Alliance of Genome Resources disease annotations
Evidence codes: IEA electronic annotation

Associated genes (1):
- Terb1 (telomere repeat binding bouquet formation protein 1): implicated via orthology, IEA based on TERB1 (Hsa)

Disease: spermatogenic failure 60
A spermatogenic failure that is characterized by male infertility due to nonobstructive azoospermia that has material basis in homozygous or compound heterozygous mutation in the TERB1 gene on chromosome 16q22.1.
Identifier: DOID:0112355
Synonyms: SPGF 60; SPGF60
Parent terms: is a autosomal recessive disease; is a spermatogenic failure; is a azoospermia
